# Vascular Neoplasms

Organism: Homo sapiens
Source: DisGeNET, all sources
Class: Neoplastic Process

Score 0.1 to 0.3 (1):
NDP

Score below 0.1, mostly text-mined (14):
PROX1 ALK CDK4 FLI1 FLII FOSB IFNG CXCL8 SMARCA4 SPARC TFE3 ZFP36 DLL4 DUX4

UMLS: C0282607
